Disease: Ullrich congenital muscular dystrophy 1A
Species: Xenopus laevis
Database: Alliance of Genome Resources disease annotations
Description: An Ullrich congenital muscular dystrophy characterized by generalized muscle weakness and striking hypermobility of distal joints in conjunction with variable contractures of more proximal joints and normal intelligence that has material basis in homozygous, compound heterozygous, or heterozygous mutation in the COL6A1 gene on chromosome 21q22.
Identifier: DOID:0060946
Synonyms: UCMD1A
Parent terms: is a Ullrich congenital muscular dystrophy
Evidence codes: IEA electronic annotation

Associated genes (2):
- col6a1.L (collagen, type VI, alpha 1 L homeolog): implicated via orthology, IEA based on COL6A1 (Hsa)
- col6a1.S (collagen, type VI, alpha 1 S homeolog): implicated via orthology, IEA based on COL6A1 (Hsa)
